Gene class: Human disease related genes (part 2 of 2)
Species: Homo sapiens
Database: Human Protein Atlas

Genes, continued:
PCYT2, FZD4, CYP27A1, NDNF, NADK2, BLK, EVC2, KRT10, CCR1, ATG7, MAFB, HLA-B, MYL2, WRAP53, ASL, MYH8, CCDC88C, PEX10, KCNJ18, P2RX2, LMX1B, INPP5E, TNRC6A, AGK, CD79B,
OPN1MW, ATG5, ELAC2, UNC119, MCM9, CERT1, BMPR2, GSDME, NBAS, NRL, IFT57, CUL4B, WDR4, RRM2B, HRG, SON, CD14, PTPRO, PRKN, RFT1, ASH1L, B3GLCT, SCO1, DMGDH, TBL1X,
DEAF1, GRIN2A, RMND1, SLC6A8, AVPR2, CLMP, FBN2, FGD1, MFSD2A, AP4B1, TLX1, SPINK5, NDUFA11, ROR2, SLC29A3, AGPS, DPYS, HMBS, TAS2R16, GFM1, DNAJC5, GNS, STAT4, RFX6, GHSR,
CUBN, FSHB, VPS51, SRP54, KCNA1, RELN, AURKA, PLOD3, ABCA5, JARID2, AMMECR1, BCORL1, ATP8B1, RAD21, TCF4, BCR, PTH1R, CFAP47, SH3BP2, TUBG1, MARCHF6, SETD5, CLCF1, TXNL4A, BCL11A,
SLC26A8, SPI1, DHH, TMEM138, TPI1, MYH3, PIGB, CDX2, PAX2, COG7, ZIC1, CHMP2B, CSTB, P2RY12, HHAT, TCF12, PLVAP, ENG, ANK1, ASB10, SCYL1, SGCE, RAB39B, DBR1, NKX6-2,
NRAS, HNF4A, ACTA1, CD247, GRIA1, ATL1, POC1B, ATF1, AGT, PITRM1, BBS10, SPATA16, ACP4, SKIC3, SEPTIN12, VIM, SCN1B, C4BPA, SLC35D1, KL, ACOX1, SOS2, TMEM218, MTHFD1, KRT81,
ADAMTS2, GPR143, DSC2, SEC24D, PHF8, LOX, CCR3, PLA2G6, BCO1, EXOSC5, F10, CRYM, SLC33A1, NDUFS4, H6PD, GRHL3, TRPS1, LRRC56, SHH, TFG, ZNF407, SETX, ROM1, PTGDR, HBA2,
SLC19A2, BRDT, APPL1, ADCY10, SLC39A13, RASA1, EIF2AK1, GAD1, PROK2, CLDN3, DNAJC13, EDN3, TINF2, CYP2U1, STX1A, DNAAF1, CCDC39, SOST, CAMK2A, PRPS1, ACTC1, MLXIPL, PSMB9, CRYGB, IHH,
HPS3, SLC45A1, CKAP2L, ANKRD17, MYORG, RAB7A, TELO2, MYO5A, GRIN2D, AHDC1, ARSA, C5, IBA57, CCDC62, TWIST1, SLC34A1, TNC, CFTR, CD70, MECOM, SNRPN, LMBRD1, GIPC1, CD4, FGF23,
FANCL, PIK3R5, OGT, RD3, LAMC2, MPI, BAP1, ST3GAL5, SLC25A24, RASD1, KCNB1, AANAT, RPS17, CADM1, EPCAM, PET100, CHRDL1, PCDH12, NSD1, RAPGEF2, ERCC5, RPS6KA3, TYMP, ARSL, ACO2,
MRPS22, POLR1C, LGR4, DAPK1, SLC1A1, MST1R, RPS14, CEP152, FANCB, PARS2, NKX2-5, POU1F1, EDAR, EXOC7, P3H2, ELANE, HAMP, ABCC8, GUSB, SSR4, MYL3, EHMT1, KRT6C, PJVK, HPCA,
EPHB4, RELB, NLGN4X, PLCB4, BTK, COA7, BMPER, PRDM6, CCT5, HCFC1, MYO6, PLD1, NPR2, IKBKB, ADAMTS10, SMAD4, PPP1R17, MYLK, RETREG1, UBIAD1, TONSL, NSUN3, ALG8, CHCHD10, DHX37,
DPF2, FANCE, CHRNG, DIP2B, CEACAM16, CHRNA4, SATB2, SNRPE, DNAAF5, SLC12A2, LHX3, EPG5, KCNJ13, TYROBP, DNAJC21, NT5C2, DARS2, IFT172, STXBP1, STT3B, OTOA, MED12, MT-CYB, MMADHC, ATP2C1,
TMPRSS6, TUFM, PHF21A, RIPOR2, BBS4, RGS9, KCNV2, TAF4B, PMM2, WBP11, SLITRK6, RRAS2, DCX, GIGYF2, GATC, CD8A, SH3KBP1, RGR, COQ8A, EMC1, ZNF699, GJA5, MMAB, TULP1, SEMA3E,
UBAP1, CNGB1, CX3CR1, QARS1, SLCO2A1, CFAP91, CRTAP, MFAP5, PHIP, VPS37D, KCNH1, DTNA, NCAPH, TFAM, ARF1, LHCGR, GDF6, MAP1B, ADAM22, WASHC4, METTL13, CAD, AP4M1, CLDN10, MYRF,
SGO1, ARX, VARS1, SERPINE1, ADAMTS3, POPDC1, KMT2D, STX11, LEPR, PLA2G4A, RSPRY1, C1GALT1C1, MT-ND4L, CYP2D6, KRT18, DNAAF6, ETHE1, DNAJC19, ABCD1, EHHADH, FKRP, CARD8, TMCO1, DCHS1, MCCC2,
TSPAN7, MRTFA, CFAP298, ATIC, F13B, FIG4, JAG1, APOC2, EFNB1, CLCNKB, GALNT12, SLC52A3, TTN, CA4, FCN3, CDKN2A, ARID1B, OXR1, DNAJC6, AARS2, CTSK, GPR179, GABRG2, EDARADD, SIX3,
GJB6, RNF212, IFNAR2, LMAN2L, ATL3, ATP2A2, PBX1, TRMU, POLR2A, KCNA5, DSG2, CDK8, INTS1, DLL4, ACVRL1, CERKL, AASS, HLA-DQA1, CDSN, POLR3A, NUP107, PIGV, CUL3, COQ4, DDB1,
DYNC1H1, SUFU, GUCY1A1, SLC5A5, MACF1, CCBE1, NDUFAF1, RPS28, DIABLO, YARS2, TNFSF11, CHAMP1, GRAP, ABCB4, DSG4, AIP, CLDN1, GUCY2D, HLA-C, RSPO2, NOTCH4, HPS4, TMEM63A, IDH2, GATA4,
PPP3CA, AAGAB, NR2E3, WDR81, GLI3, ERLIN2, RPL35, CNNM2, TH, PLCZ1, NOTCH2NLC, WDR45B, THPO, KCNQ2, SLC12A3, GRIP1, C4A, CCNK, PROM1, TCOF1, F5, HABP2, NEXMIF, ZC4H2, CDKN2B,
HGD, IL17RC, NCOA4, SDHA, KNSTRN, KDM5B, TECTA, CEP78, DONSON, ACP2, FERMT1, CLN3, EXOSC9, ANTXR1, GNA12, STX1B, TP53, BRAF, SUOX, PANK2, USP27X, TTPA, CLRN2, PDX1, SLC26A5,
CREBBP, GSC, LDHA, ASXL1, VARS2, SCN8A, NOBOX, EFTUD2, REEP6, CYBA, TGFB1, COL18A1, FOXN1, LIG3, FERMT3, PRDX1, CFAP69, TPK1, CPN1, TTC7A, GRXCR1, PCGF2, SLC2A2, TLK2, SOX2,
LIM2, USF1, MIEF2, EIF4E, CPOX, PAX4, KIRREL1, CTC1, TECR, POMT2, PICALM, OPLAH, KIF1A, CCDC50, TMEM222, CHST3, ADARB1, PHKB, NAGS, HSF2BP, ZNF148, RASGRP2, FGF10, VCL, TOR1AIP1,
TMEM98, HLA-DQA2, SLC26A4, PRF1, DHCR24, ISCA1, RAB23, NANS, LEMD3, LIFR, NUBPL, CNOT3, ZEB2, XPC, FAS, DACT1, ACTN2, MARS2, TOP3A, RHAG, TNNT2, GLUL, GATA3, P4HA2, DNM2,
PHOX2A, CDC6, CIC, EFHC1, DSPP, ANLN, RAG1, SLC52A1, MAD2L2, PIP5K1C, ENO3, CTSD, LSM11, GDF2, TNXB, IL17F, OTOGL, SUN5, KIF2A, UBE3B, KANSL1, ERCC4, STEAP3, RBMY1A1, SPOP,
MFSD8, SLC16A1, COL4A2, MBL2, TNNT3, WDR45, OPA1, C14orf39, NT5C3A, B4GALNT1, GHRHR, WDR36, SCARB2, GATA5, GINS1, DCDC2, SLC34A3, CHRND, ZC3H14, CDCA7, SPTA1, ENPP1, SBDS, TSPAN12, MAPK8IP3,
PHKA2, BRF1, TRRAP, KLHL15, MYL9, ASPRV1, HFM1, CCL2, BMPR1B, PAX9, BCS1L, GALE, ATP2B2, FAR1, CCND3, GNB2, STUB1, SMPD1, ADGRG1, PLA2G7, TEX14, DYNC2I1, NOTCH3, MRPL3, RPL11,
TBC1D23, MAP2K2, COL9A3, BNC1, ABCC9, FANCG, SNCB, ACOX2, SNRPB, VHL, MC2R, KMT2B, GLIS2, WDR35, AMHR2, TMEM67, APOL1, GATAD2B, PNPLA3, CFP, ALS2, ZRSR2, LRBA, ITGB2, LACC1,
PLIN1, POLR3K, DCLRE1C, HMCN1, SLC34A2, YEATS2, HCN4, LARGE1, SLC9A9, RPS26, SF3B4, SPR, SECISBP2, HADH, PITPNM3, SMPD4, RSPH1, FOXI1, MYO5B, USP9X, PDE6C, CIB2, ATP6V1B1, KRT17, SPAG17,
NTN1, MC4R, FCGR2A, MED27, CD96, ISCA2, SLC10A1, DLL3, SDHAF2, KMT5B, CNNM4, ADIPOQ, SF3B1, TNNI3, HLA-DPA1, FYB1, DCC, GTF2E2, NPSR1, JPH1, SPAST, IFNGR1, RAB27A, SMPX, ADRB3,
PANX1, NOTCH2, PLCH1, SCN2A, ALG1, MYH2, EXOSC1, MGP, MCEE, FREM1, LBR, TMPRSS3, GCSH, RPL13, DRD2, CDKL5, IRS4, RNF168, PEX26, P3H1, CTBP1, IL1RAPL1, SMG9, LMNA, XCR1,
PTH, ADGRV1, HGSNAT, NDUFS3, TANC2, APOL4, SLC39A4, CCDC40, MYMK, KAT5, SREBF1, PTPN11, RAD54B, LCA5, KRAS, NFKBIE, CACNA2D4, OTC, CD58, ROGDI, SSBP1, TNNT1, SALL4, ITPR3, CTNNA2,
PRLR, MCIDAS, FUS, TAF1, SETD2, FOXD3, DNAAF3, GREB1L, RCAN1, DRAM2, EPS8L2, SUMF1, ATP5F1A, SLC6A14, GLIS3, CYC1, B4GALT1, NUP205, BBS2, MYOT, PCDH19, AP1B1, SLC45A2, TSC2, TYR,
POR, PDCD6IP, WEE2, IMPG1, GCM2, TRMT1, NFKB1, MEI1, AMT, THAP1, TTC8, ABCB7, POU6F2, ECEL1, EIF2S3, HOGA1, MLH1, PUS7, CHIC2, PLD3, CLDN4, CDK19, SCN5A, HESX1, MUC22,
NEK10, VLDLR, NEDD4L, PDZD7, GP9, SCN3A, TTC5, SAG, FDPS, PDHA2, MTM1, CFHR3, MBTPS1, CHMP4B, SLC25A15, POLR1A, ZNF335, TPRN, RRAGD, CSPP1, IKZF3, CHD4, CETP, PDCD1, TARS2,
NPC1, ECHS1, LRTOMT, NLRC4, MORC2, THOC6, LAMB3, ROBO4, RAD51C, APRT, PERP, BUB1, MEIS2, FKTN, CFB, COL13A1, PAX8, GNAI2, MYBPC1, ATP8A2, RBMX, CYP4V2, SLC6A19, MLC1, AP2S1,
MYLK2, SERPINB6, IFT80, PLP1, ST14, CD226, AMPD3, IFT27, LGI1, UQCC3, GDNF, TBX1, SFRP4, AXIN2, CEP120, SPRED1, MCPH1, DLX4, SURF1, EZH2, FGF5, NDUFA9, SHOC1, UCP2, ITK,
PIGT, BRIP1, PPP1R21, LAMP2, SYP, HTRA2, ANGPT2, CARD14, POMT1, ARV1, MC1R, TPM1, YY1, GATA2, ASXL3, ATP5F1E, HMGA2, RTN4R, USP8, CERS3, OSGEP, ABCC1, SMARCB1, PQBP1, CRYBB1,
KRT16, LYST, SLC67A1, SDCCAG8, GK, SCO2, HLA-DRB1, RP1L1, FANCM, NKX2-1, TAF13, LYZ, UBA5, LMOD3, PDGFB, ATXN3, GLB1, AP2M1, CD19, HK1, RPS7, IL17RD, ASAH1, UBQLN2, CLDN11,
CDH2, ZBTB20, ACTN4, DEPDC5, FGF17, CR2, SPIDR, PCK1, APTX, AP1S3, MRM2, SDC3, KLC2, ADH1C, SLC22A4, ELOVL4, CNGA3, TMC6, CDH11, GLDN, COL27A1, EPM2A, NACC1, BFSP2, LNPK,
PIGM, CP, PTCD3, ADCY5, NR0B2, THRA, RPL15, BLOC1S5, SRP72, TP53RK, APOE, SLC11A2, LIG1, MTPAP, SLC25A20, IRX5, TRPM6, CASP8, IL4R, OPRM1, COL6A5, MEGF10, TOGARAM1, NDUFA1, IFITM5,
IQCE, CNPY3, CRADD, LAMB1, ALDH18A1, FCGR3A, ZNF423, P4HTM, ST3GAL3, ZIC4, BICRA, NUP62, B9D2, ALOX12B, TFR2, SQSTM1, ABCB11, CATSPER2, USH1G, CACNA1E, COL4A6, SBF2, OTUD6B, NAA10, GFM2,
QRICH2, PRSS1, GABRA2, ZBTB18, AUTS2, POGLUT1, CDK5, MPDZ, STAMBP, HRURF, CAPN1, YWHAG, FAN1, CLCN7, COLGALT1, HACD1, TRIM71, TBXT, RSPH3, MT-ATP6, SMN2, CRY1, ABAT, NSF, IMPA1,
NUMA1, SASS6, NQO2, COX8A, MAD1L1, RAX2, ZMPSTE24, ANO10, INTS8, CFAP410, PSENEN, GJB1, JAK3, HEXB, ASPM, ZIC2, ANKH, SMC1A, POLH, PLEKHG5, GRIA2, WNK4, ACAD8, MPZ, LMOD1,
NR2F1, EDEM3, TRAPPC6B, NOD1, ETFA, FGFRL1, FTL, NUP85, TBCD, VPS13B, LPL, KITLG, POU4F3, KRT4, DRC4, TPP1, TLR4, PDHX, MED13, BIN1, ASCC1, ARR3, ARCN1, BCKDK, COQ7,
KHDC3L, NEK1, TPMT, SACK1H, ABCG2, CENPT, RNASEH2A, ZP2, NOS1AP, CDK13, CYFIP2, TEX11, LDHD, SCNN1B, PSMB4, INVS, XPA, CPLX1, NUP93, NSMCE2, UBE2T, SNX10, COLEC11, RBP4, JUNB,
MBD4, CARD9, MUSK, AIPL1, PPM1D, CRLF1, PRSS2, SLC36A2, PRY2, SDR9C7, ODAD3, PLCE1, MEGF8, MYO9A, MEFV, C1R, FBXO43, VPS13A, SERPINI1, PDGFRA, FZD9, PRPF3, PGM3, DNAH1, CFAP58,
NRXN1, GRIN1, TRIM44, RPL27, NFU1, SNTA1, SIN3A, PDHB, FBXO11, LBX1, SORD, SPPL2A, CASP10, AP3B1, NOD2, SUMO1, RDH5, HS6ST1, TMC8, NAA20, CCDC32, SZT2, NAGLU, RASSF1, TMLHE,
FRAS1, IFT122, BCAT2, PDE6H, MRPL44, RAB28, EMILIN1, UVSSA, SIX5, GLRX5, IYD, MSMO1, SPNS2, PALLD, CDAN1, EXT2, CALM2, UCP1, PLAG1, TPP2, MPDU1, TSLP, YIPF5, DCPS, JUP,
POLR3B, COL2A1, HERC1, GJB2, TNFRSF1A, LIMK1, SCYL2, SARS2, TICAM1, DDHD1, ALG3, IFNGR2, TSEN54, FLNB, COL4A5, PNPLA1, ITCH, CTNNA1, CLRN1, SYN2, MVD, FAM20C, SMARCD1, PAX1, ALG2,
NXN, KRT12, ITGA2, RIPPLY2, VPS4A, KMT2C, TAOK1, NRIP1, SIGMAR1, HSF4, PGK1, SGSH, ALG11, KLF1, GALNS, SLC12A1, SMOC2, RARA, RUBCN, DCN, ARHGEF2, PRX, AMER1, HPS1, SRC,
ATP13A2, PRPH, CC2D2A, KLHL40, KLF11, BCL10, ZNF292, ADCY1, GNMT, FAT4, TFAP2B, SLC2A1, POP1, IGF1, SLC46A1, SOD1, CLDN19, FOXC2, BCL2, TRAPPC9, DIAPH3, FGF13, COLQ, GLI2, HJV,
EIF2AK4, PLCD1, PCNT, UCHL1, NSUN2, C1S, FGG, BMP1, KCNJ2, ARHGEF9, KLF6, IL2RA, CREB3L1, RAD50, ABCD3, ALK, GCNT2, MMUT, KLHL41, ADAMTSL2, HMGCS2, APOC3, ERCC6, WAC, TNFSF4,
ABCA3, KCND3, SLC9A7, OSTM1, ARSB, TUBB2A, MYL11, AFG2B, MIA3, CTPS1, COQ2, VPS13D, CEP164, FCGR3B, BCKDHA, SLC6A17, CALM1, SPEG, WDR62, PRICKLE1, TEAD1, PEX16, LRP5, CDKN1B, FBP1,
TRAF3IP2, MYT1L, DEGS1, DDB2, EMX2, IFIH1, SCAPER, WASF1, ATP7B, IGFALS, CD27, SEC31A, HAAO, GDI1, ZNF142, VPS33B, DAG1, EIF4G1, ITGB6, CTU2, DGAT1, CHCHD2, ALDH4A1, PREPL, CTSB,
ADAT3, TMIE, ADGRG2, CANT1, BLVRA, ADSL, RP9, LIAS, FN1, CHRNE, RHOH, HPGD, RBM20, MRPS34, SPTB, POLE, COCH, PPOX, HTT, NT5E, PRDM13, SERPING1, FOXP3, HS3ST6, RFC1,
NARS1, BBIP1, PCCB, PRKCG, CACNA1G, HCCS, REPS1, EARS2, CAST, CLCNKA, SERPINA1, TDRD7, SLITRK1, CTNS, TREH, P4HB, SYT1, SRCAP, SARS1, TBR1, KIZ, FBLN5, IRF6, KLKB1, OBSL1,
ISG15, NUAK2, FOXP2, CHSY1, CELA2A, DOCK2, ANK3, LPP, ZFPM2, PDGFA, CA2, IFT74, EXTL3, PTPN14, BLNK, TPM3, RBPJ, CLPP, KDM6B, FA2H, ABCC2, LDB3, USP53, OVOL2, PKHD1,
CCNF, TAB2, GDAP2, TGDS, TUBA3D, GRXCR2, CDH3, IL21, MRAS, NCDN, COQ9, SUCLG1, C6, KRT6A, KDM3B, LZTFL1, NPHS1, IL13, PLPBP, PRDM1, TUBA8, STT3A, VSX1, CLIC2, KIF1B,
KATNIP, CEP63, GYG1, PAK3, ZAP70, CNTNAP1, ATP6V0A2, ITGA8, LHFPL5, PIEZO2, MYB, SLC16A2, PACS1, ACTA2, YAP1, HPD, GAMT, TNF, ACTL6B, NDUFA6, ARSG, SIPA1L3, GNPTG, CYP3A4, RFWD3,
AVIL, WIPF1, ITGA9, PEX6, RNF113A, TCF3, MYO7A, DHFR, KIF20A, HMGB3, GNB1, FOXRED1, TMC1, PGAM2, ABCB6, SLC41A1, KAT6B, TRIM2, POMK, ITM2B, AKR1C2, HNRNPH2, BCL11B, SOCS1, VEGFA,
DYNC2H1, ARID2, ANAPC1, ADD3, TUBB2B, PDE3A, TBP, IRF9, NIPAL4, NR4A3, TJP2, KCNT2, NDUFA12, POLA1, MUC1, GALNT2, PAX5, CPAP, FLNC, CYBB, PKD1L1, MPEG1, CALCRL, NDUFS1, RNF13,
MT-ND5, EIF3F, SYCE1, ADH5, MOGS, SMAD6, THG1L, GRK1, RBL2, OPTN, CREB3L3, PPIP5K2, PLS3, TNNC2, ABCA4, SNX14, HTR2A, TENM4, DZIP1, MYSM1, MCCC1, GRIA3, NBN, PSMG2, CST3,
MMP9, TGFB3, NFIX, POLG2, CRYAB, PRKCSH, DCXR, ABCA2, IL23R, MRPS28, S1PR2, MAB21L1, SDHC, RIMS2, CDK4, ZBTB11, HSD17B3, PERCC1, RNPC3, FFAR4, SLC25A13, DNMT3A, TAT, RAB33B, ASCL1,
FKBP6, MDM2, REEP1, EPRS1, BOLA3, CFAP74, TPH2, AIRE, FHIT, CHI3L1, CABP4, CFD, PIK3C2A, GMNN, PPT1, RAB18, PROKR2, VSX2, ODAD1, PPARGC1B, CRBN, TNFRSF10B, JPH3, MBTPS2, ESRRB,
MKS1, COL11A2, SMAD3, ATF6, CYCS, PGAP2, PMPCB, METTL23, TNNC1, DRD3, KCNJ6, BPGM, GCDH, CLCN2, SLC25A12, AVP, KCNE3, MAP2K1, HNF1A, NAV3, GSTP1, CAMK2B, NECTIN1, ZNF469, GNAT2,
CERS1, CCDC34, SLC39A14, KCNA4, APOA2, FGD4, KCNMA1, MET, DLX5, COL6A1, PIGC, LARS2, UBTF, IL10, RAF1, ATRX, EYA1, RBCK1, AMPD1, SLC30A9, KRT5, AP1S1, RALGAPA1, SNAP29, NIN,
CLIC5, CPA6, DOCK8, PUM1, GATM, COL7A1, TEK, PPM1K, AGRN, LIMS2, PER2, MTO1, MYC, PHYH, LINGO1, CEBPE, CTCF, TLR2, AHSG, CPT1C, PCARE, CTSC, CDKAL1, RC3H1, PORCN,
AMACR, PIK3R2, ADAMTS17, LONP1, SLC6A5, HDC, FAM149B1, PEX3, GPR68, COL9A2, NEUROG3, TCTN3, KRT83, WNK1, MPC1, XPNPEP3, PNLIP, MRPL12, MED13L, KRT6B, HSD17B10, CTNNA3, SCN9A, IRF1, SCN4B,
PCLO, USP45, MFRP, MPO, BLTP1, RP2, WWOX, MAB21L2, GM2A, LCK, ATXN2, TRAPPC2, LETM1, NALCN, FXYD2, NDUFS6, OGDHL, SGCG, LTBP4, IL7, ALAS2, CHST8, CRB2, SHQ1, LRRK2,
DYRK1A, NCF2, PON1, TRMT5, SLC30A10, CCL11, DMD, SDHB, SLC1A2, TF, EFEMP1, CCNQ, DEF6, CAPN10, PUF60, ZNF513, SLC1A4, MITF, NDE1, SEMA3A, TRIOBP, SERPINA6, SH3TC2, PRIMPOL, CCL26,
F2, SLC4A11, TGM6, SASH1, MLLT10, CFH, ZNF141, DBT, METTL5, FBLN1, JPH2, CALR, GABBR2, ATR, MIF, MTFMT, GH1, GNA11, CTNND2, FLVCR2, TYRP1, KIF5C, CFAP70, ANKRD26, TG,
CNTNAP2, TMEM231, TPM2, TSPYL1, GNB5, SCP2, CCR2, PURA, FSIP2, BCAP31, SFXN4, TRIM32, CHD2, APC2, PDE6B, TMPRSS15, WNT10A, CITED2, INSR, PLOD1, TSPEAR, LRP6, HID1, UBE2A, FANCI,
ADA2, ODAD4, EXOC6B, AK1, SLC12A5, NEB, MAN2B1, TBX19, UNC45B, CLCN3, HLA-DRB5, PTHLH, DAXX, VANGL2, DSE, RARS2, DNHD1, FRMD7, LAMA1, BMS1, RPL10L, DHCR7, TPO, INAVA, DOCK7,
PIGU, CRYGD, TCIRG1, IKZF1, HSPA9, TRIP12, CAVIN1, GREM2, SLC1A3, DPYSL5, FASLG, FLNA, SOD2, ALDH1A3, CHN1, LIG4, B2M, GJB4, ROS1, MYOCD, PNPO, CADM3, FTO, NDST1, SLC2A10,
KCNN4, ALG9, BAX, CLCN4, HSPB8, NGF, LIPE, NAXD, MPIG6B, NGLY1, STARD7, CALCR, CD3E, FUZ, APOA1, RNF220, MRPS25, MAGT1, ITPR2, CHD8, PI4KA, GFI1, GNAQ, DPM1, PRKACB,
SAMD9, CYP21A2, SGCB, RPS27, CLDN16, WDR19, CXCL11, SCD5, GNB3, RSPO1, NAA25, SEC23A, AHR, FANCC, PTRH2, CTRC, SLC25A3, ZFHX2, SEMA7A, KRT75, PEX11B, AGA, GYS1, SEMA5A, MCM4,
ENTPD1, SPATA7, PFN1, DOCK3, FGA, FAT2, ORC1, TGFA, PSEN1, NPRL3, GALNT17, CELSR1, SUPT16H, MTNR1B, LARP7, SMARCAD1, EGFR, SLC6A1, ING1, IL6, EDNRA, TP73, NRG1, SLC25A21, NEXN,
ADA, RALA, MYCN, BTG4, RORB, CD164, RPS24, AGRP, ERCC3, POMGNT2, EIF2B5, CLPX, MYL4, DNMBP, MESD, NPPA, HDAC4, SEMA6B, LCT, TSHR, KCNA2, FLI1, BEAN1, GJA3, ANKS6,
STIL, STEEP1, COL8A2, TRIM50, OPRD1, KREMEN1, NEUROD1, WNT10B, PIGW, BLOC1S6, CALM3, IGBP1, HECW2, C1QC, PIBF1, EXOC2, HLA-DMA, COL6A3, DNAL4, COL11A1, MT-ND3, NLRP12, SYNGAP1, NOP56, FOXG1,
PIK3CA, COQ8B, NDUFS8, ATXN7, CARTPT, C1QBP, MMP13, BMI1, GPSM2, PRODH, GARS1, CATSPERT, OGG1, RPL21, PRORP, PKLR, TLR7, FOXF1, ATP6AP1, RET, KIFBP, IL7R, SGCA, KCNJ11, CD3D,
DCTN1, CYP11B2, DNASE1L3, LHB, RNASEL, ELK4, NLRP1, CBL, GABRD, LEMD2, MBOAT7, VPS33A, NDUFS2, ORC4, ATM, IQSEC2, BICD2, GTF2I, CACNA1H, SLC17A9, SMOC1, COL25A1, HES7, SCNN1G, PADI6,
CHEK2, TMEM127, PHACTR1, LIPT2, POMGNT1, ABCG8, TERB1, PAPSS2, SPTLC2, COL10A1, BEST1, SH2B3, KARS1, FEV, RDH12, PYGL, ALG14, ABCD4, RIPK1, ASPSCR1, ALOX5, DTNBP1, ASTL, RAX, HEPACAM,
GCLM, GNAT1, SEC23B, FGF3, SLC35A1, PTCH2, CRB1, LARS1, HPRT1, BBS7, DSG1, CYP24A1, PHKG2, DCT, DAAM2, HIBCH, MNX1, CYB5A, TSEN2, DENND5A, CHST14, MYH11, NODAL, SPART, TXNDC15,
ZFYVE27, ZNF341, GABRA1, DISC1, WDFY3, PTF1A, PEX19, CYP11B1, IQCN, PLA2G5, SERPINC1, DHX38, TRAF3, CASP14, TRHR, FBXO31, TDO2, TNFRSF11B, ATP7A, DNAH5, TRAPPC12, TGIF1, PDK3, RGS9BP, CFAP251,
CYB5R3, TUBB1, SLC24A4, ITGB3, CEP57, PYROXD1, GNA13, EPHX2, TACO1, FAH, TAL1, PSEN2, ALDH3A2, EOGT, PER3, RBBP8, CRYBB3, CRYGS, CDC73, MEN1, ZPBP, F7, MMP2, POLG, TAP2,
RAC2, LYRM4, LAGE3, TM6SF2, UQCRC2, HCN2, RAD54L, RNF216, ALOXE3, PNPLA2, DICER1, LRRC32, CFC1, ALKBH8, BCKDHB, NPAP1, KIF4A, CFI, CRYAA, PIGA, FRG1, CEP104, MSH6, WNT2B, RHOA,
GNRHR, OPN1LW, SRD5A2, C7, KCNQ4, LOC128706665, ZP1, C4BPB, MED25, DDRGK1, DLG4, PIKFYVE, CACNB2, MYOZ2, ATP6V0A1, PDE6D, HLA-DQB1, KRT71, FMO3, EDN1, NBEA, PEX14, CDK6, PCCA, TRIP4,
PIGK, FBXW11, TDP2, MAX, SERPIND1, BBS5, ANTXR2, DALRD3, LAMC3, NLRP3, NSDHL, HOXB1, GPIHBP1, MUC5B, CNOT1, RNASET2, HTR1D, TCTN2, WIPI2, UQCRB, PIGH, WFS1, AKR1D1, WDR72, RANBP2,
SLC35A3, XYLT1, GPR101, TUBB4A, WBP2, CPSF1, TERB2, MXI1, RFXANK, RBP3, GYS2, PRDM8, DNM1L, VPS35, HINT1, SNCA, GRM7, CRLF2, PIGP, TRIP13, IRAK4, ACVR2B, CARD11, MRPS23, CDH15,
PMVK, WNT7A, SGPL1, FAM111A, EIF4H, MSH3, THRB, JAZF1, OPCML, TNFSF15, SLCO1B1, KAT8, PMPCA, ZNF644, ANKRD11, CEP19, TSEN34, LDLRAP1, LPAR6, COL12A1, DHTKD1, SLC26A3, ALG6, GDF9, RAB3GAP1,
DAZ2, GDF1
